Organism: Canis lupus familiaris
Source: Gene Ontology annotations
Aspect: molecular function
Evidence codes: IDA direct assay; IMP mutant phenotype; NAS non-traceable author statement

Genes annotated directly (1):
- SLC8A1 (solute carrier family 8 member A1): enables, IDA PMID:1700476; IMP PMID:1700476; NAS PMID:1700476

GO term: calcium:monoatomic cation antiporter activity involved in regulation of postsynaptic cytosolic calcium ion concentration
Any calcium:cation antiporter activity that is involved in regulation of postsynaptic cytosolic calcium ion concentration.
Identifier: GO:1905060
Synonyms: calcium:cation antiporter activity involved in regulation of postsynaptic cytosolic calcium ion levels
Parent terms: is a calcium:monoatomic cation antiporter activity
